irregular cell wall during vegetative growth
Schizosaccharomyces pombe, PomBase single-locus phenotype annotations

A physical cellular phenotype observed in the vegetative growth phase of the life cycle in which the outer surface of the fungal-type cell wall is rougher and less regular than normal.

Identifier: FYPO:0002630
Synonyms: irregular cell wall surface texture during vegetative growth; rough cell wall during vegetative growth
Parent terms: is a abnormal cell wall morphology during vegetative growth

Genes whose perturbation gives this phenotype (7):
- clc1 (clathrin light chain Clc1): clc1delta (deletion, microscopy) PMID:23977061; clc1+ (wild_type, Knockdown, microscopy) PMID:23977061
- pck2 (protein kinase C Pck2): pck2::LEU2 (disruption, Not assayed or wild type, microscopy) PMID:10504305
- act1 (actin): cps8-188 (amino_acid_mutation, Not assayed or wild type, microscopy) PMID:10547441
- ags1 (cell wall alpha-1,3-glucan synthase Ags1): ags1+ (wild_type, Knockdown, microscopy) PMID:22891259
- ckb1 (CK2 family regulatory subunit Ckb1): ckb1::ura4+ (disruption, Null, microscopy) PMID:8264625
- rho1 (Rho family GTPase Rho1): rho1-T20N (amino_acid_mutation, Overexpression, microscopy) PMID:9491802
- gms1 (Golgi UDP-galactose transmembrane transporter Gms1): gms1delta (deletion, microscopy) PMID:11447596
